Organism: Homo sapiens
Source: ChEA3 tissue library, other lower GI
Content: genes co-expressed with the factor in samples of this tissue

Co-expressed genes (300):
RLIG1, ZNF781, ZBTB6, SIKE1, PMS1, KIAA1586, TUBE1, MBLAC2, MED21, ARL14EP, MAK16, RP11-526D8.11, ERGIC2, RP3-382I10.7, GULP1, TXNDC9, BTF3L4, BBS10, PHF6, LZTFL1, TRUB1, SUV39H2, CHIC1, DIMT1, GOPC,
WDR35, ZNF624, PPP6C, ARL6, ZMYM1, TRIM23, ZNF354C, GNPDA2, C4orf46, CHORDC1, TIPRL, ARFIP1, PPIL4, UBLCP1, RUFY2, GOLT1B, CATSPERE, INTS13, BEND6, MTX3, TIGD7, YIPF6, ZNF491, ZBTB26, FGFR1OP2,
FAM120C, PGBD1, POGLUT1, MBIP, KBTBD7, TAS2R14, ETAA1, TRMT13, GTF2A1, POT1, CEP85L, ATG4C, KATNAL1, PARPBP, SMARCAD1, RIMOC1, TAS2R20, DCAF13, CTD-2623N2.3, UFM1, MANEA, EMC2, XRCC4, EFCAB7, ZNF92,
MICU3, ZBTB33, AACSP1, BCLAF1, PARP11, RBM7, QKI, ZFP1, SOCS4, ZNF680, RP11-210N13.1, GTF2H2C_2, OSBPL8, AC008914.1, MCTS2, TAF9B, GLMN, NXT2, ZNF572, METTL14, RPE, JRKL, PPWD1, RP3-468K18.6, IMPACT,
SLC39A10, THAP1, CDC27, COPS2, BBS7, SYNCRIP, ZNF25, GPR180, PCNP, MIER1, RP13-210D15.8, APPL1, TMEM170B, SAR1A, EXOC5, PDE6C, EPM2AIP1, CCDC82, G2E3, JMY, ZDHHC17, PCDHB12, B3GALNT1, ZNF449, FXR1,
RECQL, WDR36, DTWD1, ZFYVE16, CLHC1, VN1R83P, RANBP6, NEDD1, RBMS1, CCNJ, MOB4, CTC-493P15.2, SLFN12, ZNF107, ZNF214, ING3, LARP4, SPATA9, CRYZP1, TRAPPC6B, SGPP1, ZNF443, OTUD6B, TRPC1, SEPTIN14,
USP16, NAALAD2, EIF3EP1, CALM2P2, FAM76B, ZNF230, BMI1, CBFB, STYX, ASF1A, TRIM33, TRAPPC13, PURB, UBE2K, FANCB, ZHX1, TMTC3, KRR1, INSL4, DDX6, FKTN, PIGK, TEX30, TMEM167A, ZNF441,
SIRT1, AZI2, TAF1A, RBAK, RP11-192M23.1, RP11-30L15.4, TRIQK, ZNF670, ANKRD13C, FOXD4L5, ZFP69, ZFP28, HAUS6, HOMER1, PRPF40A, ZNF112, RWDD4, RAB28, PRMT3, ELOVL4, LYSMD3, SPCS3, AC069282.6, SPATA2P1, INTS2,
DPY19L2P1, POLI, RNF146, ZMYM5, NUFIP2, U2SURP, ALG6, RCHY1, NFYB, DCAF17, SMIM13, SMC6, DCUN1D4, ARL1, RP11-611L7.2, ZNF117, RP11-724O16.1, ZNF260, CDH12P2, STAM2, ZBTB41, NIPSNAP3B, RIOK2, TMEM106B, PEX3,
TRIM60P18, VAMP4, ZNF181, TAFA2, RBM45, BAG4, RP4-800G7.3, HSPA13, OSTCP1, CBLL1, CTD-2561J22.2, ZNF84, IPO11, PTAR1, TMEM263, ZNF502, BNIP3P17, GIN1, BCAS2, RFX3, NOXRED1, ZNF770, ZNF24, RP11-474D14.2, UBE2D1,
THNSL1, PSMD12, ERVFRD-3, ELMOD2, TTC14, SLC36A4, LRRC70, ZNF184, ZNF420, GOLGA8J, MOB1B, SET, RP11-382D8.3, DDX20, BTBD10, RBM26, IFT80, AC007000.10, PPP2R5E, RBBP9, MINDY3, TMEM167B, TMED10, ZNF85, ZNF721,
PATE2, C18orf54, DHX36, MZT1, ZFP2, SFPQ, NUP54, RDX, ATPSCKMT, RBPJ, SPATA31H1, FBXO33, PRKD3, BIVM, EIF1AX, AC079753.4, ZNF726, SLC25A36, CHM, RP11-678L1.1, HECTD2, ZNF391, SMAD5, APLF, HSDL1

Transcription factor: MSANTD4 (Myb/SANT DNA binding domain containing 4 with coiled-coils)
